Organism: Homo sapiens
Source: Harmonizome dataset DISEASES Text-mining Gene-Disease Association Evidence Scores
Set type: disease
Association: gene-disease associations from automated text-mining of biomedical literature
Measurement: association by text-mining

Genes (12):
SAG, DPYSL5, RCVRN, MLN, CS, CA2, IFNG, FLNA, ACE, IFNB1, LYZ, VEGFA

Set: focal chorioretinitis
